Pathway: CCR7
Organism: Rattus norvegicus
Source: Institute of Bioinformatics, Enrichment Map gene sets
Note: members projected from human orthologs

Genes (17):
Adrb2, Akt1, Ccl19, Ccl21, Ccr7, Cfl1, Foxo1, Foxo3, Gsk3b, Mapk1, Mapk14, Mapk3, Mapk8, Mtor, Plcg1, Ptk2b, Rela
